Organism: Gallus gallus
Source: miRDB v6.0
Method: targets predicted by MirTarget, scored from 50 to 100; a score above 80 is most likely real

Predicted targets, score 80 to 90 (61):
ADI1, ALDH6A1, BSDC1, CALD1, CAPN5, CDK8, CYP2C23a, DENND4C, DIPK2B, DNAJB14, DOLK, ERG, FAM89A, FHL2, GALNT15, GATD3AL2, GORAB, GUCY1A2, HMGCS1, IGDCC3, LMO4, LOC100857119, LOC100857333, LOC101748352, LYAR,
MAP4K3, MED18, MSI2, NCBP2, NEURL1, NXNL2, PCDH10, PCDH9, PGBD5, PIGG, PKP2, PNAT3, PPFIA1, RAD51B, RD3, ROR1, RPRD1B, SH3KBP1, SHROOM2, SIM1, SKI, SLC1A7, SLC30A4, SLC44A1, SNAP91,
ST3GAL3, STAT1, STOML3, STYK1, THL, TRAF3, TSC22D2, WASHC5, WDR33, ZFHX4, ZNF804B

Predicted targets, score 90 to 100 (29):
- CDYL2 (chromodomain Y-like 2)
- KLF7 (Kruppel like factor 7)
- KCTD15 (potassium channel tetramerization domain containing 15)
- MTX3 (metaxin 3)
- COG1 (component of oligomeric golgi complex 1)
- CCSER1 (coiled-coil serine rich protein 1)
- ANKRD40 (ankyrin repeat domain 40)
- CLCN1 (chloride voltage-gated channel 1)
- HSPA12A (heat shock protein family A (Hsp70) member 12A)
- UCN3 (urocortin 3)
- SLC6A6 (solute carrier family 6 member 6)
- DLL4 (delta like canonical Notch ligand 4)
- HTR5A (5-hydroxytryptamine receptor 5A)
- CD2AP (CD2 associated protein)
- SERPIND1 (serpin family D member 1)
- SPAG6 (sperm associated antigen 6)
- HJURP (Holliday junction recognition protein)
- AMMECR1 (AMMECR nuclear protein 1)
- ZNF706 (zinc finger protein 706)
- GLS2 (glutaminase 2)
- HUS1 (HUS1 checkpoint clamp component)
- NR2C2 (nuclear receptor subfamily 2 group C member 2)
- ASIC5 (acid sensing ion channel subunit family member 5)
- GIGYF2 (GRB10 interacting GYF protein 2)
- ZNF608 (zinc finger protein 608)
- GNB1L (G protein subunit beta 1 like)
- ENO2 (enolase 2)
- SLF2 (SMC5-SMC6 complex localization factor 2)
- LOC776275 (UPF0444 transmembrane protein C12orf23 homolog)

Transcript models since retired from RefSeq, score 80 or more (85):
XM_015296177 XM_015287500 XM_015286879 XM_015284647 XM_015280942 XM_015296172 XM_015284645 XM_015280196 XM_015289064 XM_015296173 XM_015284642 XM_015284659 XM_015296185 XM_015287823 XM_015284650 XM_015284656 XM_015290991 XM_015296171 XM_015284654 XM_015274672 XM_015278509 XM_015284660 XM_015294033 XM_004935336 XM_015290985
XM_015293097 XM_015294293 XM_015296247 XM_015290941 XM_004949695 XM_015296176 XM_015300095 XM_015288648 XM_015290526 XM_015289392 XM_004938514 XM_015296167 XM_015290986 XM_004939917 XM_015277315 XM_015292470 XM_015277314 XM_015294037 XM_416924 XM_015283865 XM_015296180 XM_015277927 XM_015287152 XM_015284655 XM_015277316
XM_015284690 XM_004934602 XM_015284649 XM_015296183 XM_015284661 XM_015284658 XM_015287818 XM_015296170 XM_015292351 XM_015300252 XM_015301230 XM_015284641 XM_015300256 XM_015284640 XM_015280677 XM_015284652 XM_015285341 XM_015296182 XM_004940975 XM_015285343 XM_015290942 XM_015284643 XM_015284644 XM_015277926 XM_015296178
XM_015284651 XM_015284633 XM_015290990 XM_015285164 XM_015293090 XM_015284639 XM_015296168 XM_015284653 XM_015276851 XM_015280488

microRNA: gga-miR-7461-5p
